# positive regulation of reticulophagy

Organism: Candida dubliniensis CD36
Source: Gene Ontology annotations
Aspect: biological process
Evidence codes: IEA electronic annotation

Any process that increases the frequency, rate or extent of reticulophagy.

Genes annotated directly (1):
- IRE1 (bifunctional endoribonuclease/protein kinase): acts upstream of or within, IEA

Identifier: GO:0140501
Synonyms: positive regulation of autophagy of the endoplasmic reticulum; positive regulation of autophagy of the ER; positive regulation of endoplasmic reticulum autophagy; positive regulation of ER autophagy; positive regulation of ER-phagy
Parent terms: is a positive regulation of macroautophagy; is a regulation of reticulophagy
Regulates: positively regulates reticulophagy
